# CNS hypomyelination

Organism: Homo sapiens
Source: DisGeNET, all sources
Class: Finding

Score 0.1 to 0.3 (32):
AARS1 ADSL AHCY ATP6V1A DARS1 DDOST GLUL GRM7 PEX13 PURA QARS1 SPTAN1 TBCD GAN CNTNAP1 AP4M1 SLC33A1 POLR1C MTHFS POLR3A PARS2 INTU PYCR2 GDAP1 RMND1
POLR3B GJC2 ZNF335 NARS2 SNIP1 NKX6-2 ST20-MTHFS

UMLS: C4025616
